Transcription factor: AEBP2 (AE binding protein 2)
Species: Homo sapiens
Database: ChEA3 tissue library, colon
Content: genes co-expressed with the factor in samples of this tissue

Co-expressed genes (300):
THUMPD2, RRP15, CEP57L1, DCUN1D4, ERGIC2, FAM216A, SUV39H2, NANP, G3BP1, NAA25, RNF169, POLK, MPHOSPH9, HELZ, CWF19L2, RCHY1, DHX36, TAF2, UBXN7, SLC39A10, ATRX, PDS5B, RPAP3, ATAD5, RTKN2,
TERF1, ZZZ3, BRMS1L, TRNT1, PAPOLG, CLHC1, CCDC59, CENPC, ZBTB24, SYNCRIP, CENPK, FAM133B, ZNF721, CDC73, BBX, UGGT2, CCDC66, TRDMT1, USP6NL, ARL14EP, SGO1, MTR, CEP290, ZCCHC4, CEP295,
USP45, ICE2, ZNF148, MSANTD4, NUDCD1, ZBTB35, G2E3, KIF3A, SMAD5, YAF2, MTREX, PCLAF, IMMP2L, HNRNPR, GXYLT1, ZNF484, RICTOR, ZNG1C, NAA35, WBP4, UBE2V2, RBM41, RLIG1, ANKRD26, NAA50,
ACTR6, CHEK1, ZMYM5, CHML, PHF20, NUFIP2, POLR2D, STXBP4, TUT4, ZNF280C, FANCB, SRFBP1, RLIM, PLEKHA8P1, RSRC1, RO60, STK3, FXR1, GPATCH2, PALB2, LARP4, SASS6, B3GALNT2, TSLIG3B, ZNF572,
NDC80, PRPF40A, ZC2HC1A, WRN, WDR33, PPHLN1, ZC3H13, DCAF13, BTF3L4, USP32, MGA, TUBGCP5, CHM, ZNF138, CDIN1, E2F7, ARID2, DDX18, KICS2, AASS, MAGOHB, ZNF594, HELLS, CCDC77, ARHGAP11B,
RFC3, PPIG, MLLT10, CCDC138, UCHL5, HNRNPU, SMARCA5, TIPIN, MATR3, SVIP, RP11-578F21.1, SLF1, GSTCD, PCNP, THOC2, IFT81, WDR12, RC3H2, SCAI, CEP83, LIN7C, RUMY1, KIF18A, FER, SCAPER,
DZIP3, NAF1, HEATR1, MRE11, OBI1, CCDC91, XPA, ZNF852, RPGRIP1L, PSPH, ATAD2, ZNF292, DNAJB14, PTPN4, TBK1, WDR35, ETAA1, CDK12, FSD1L, ZNF451, TSGA10, WDR76, ERC1, MTRF1, CCP110,
AKAP11, BDP1, SEH1L, NHLRC2, SRSF10, ANGEL2, WDR3, ZNF805, MCM8, DDX10, DPY19L4, MTBP, DHX15, KPNA1, RIF1, HNRNPC, DCUN1D1, RPS6KC1, ZKSCAN8P1, ARHGAP5, BRIX1, CCDC40, CC2D2A, RSF1, BRIP1,
RPP30, HACD3, STK38L, PSMD12, ZC3H8, CNTLN, MTX3, USP37, GTPBP10, PTCD2, SSX2IP, TRMT5, TLCD5, PRP4K, CFAP97, CDK5RAP2, JADE3, APLF, ZKSCAN8, KIAA0825, FAM76B, PIBF1, RBM15, SMC3, CPLANE1,
KRABD5, HLTF, FIRRM, GPATCH2L, DDX52, U2SURP, TRIM33, VRK2, ZRANB3, CCNH, MIS18BP1, AMER1, LRRC58, ZNF620, SHPRH, POLQ, KANSL1L, IGSF1, RPE, CBR4, TEX10, DEPDC4, ZNF616, CEP128, PHAX,
TTC21B, RNF8, ZNF699, NUP35, WDR36, ABI2, CSTF3, INTS7, UTP23, ZGRF1, ABRAXAS1, RGPD5, DYNC2I1, DTWD1, MBD5, WAPL, CENPN, UTP6, WASHC4, ZNF248, PHIP, NOM1, TDP1, PUM3, CFAP418,
STRN3, INTS6, DENND6A, CENPL, AP1AR, ZNF286A, TGDS, CEP135, FRAS1, GNL3L, FBXL4, CLASP1, VPS33A, RAB33B, VIRMA, MEGF11, RPL23AP82, PRMT3, AFG2A, FERRY3, GARNL3, RPS6KB1, ACTL6A, TVP23C, SUZ12
